GO term: fatty acid oxidation
Species: Gallus gallus
Database: Gene Ontology annotations
Description: The removal of one or more electrons from a fatty acid, with or without the concomitant removal of a proton or protons, by reaction with an electron-accepting substance, by addition of oxygen or by removal of hydrogen.
Identifier: GO:0019395
Parent terms: is a fatty acid metabolic process; is a lipid oxidation
Child terms with annotated genes: fatty acid alpha-oxidation (4); fatty acid beta-oxidation (26); fatty acid omega-oxidation (1)
Aspect: biological process
Evidence codes: IBA biological aspect of ancestor; IEA electronic annotation

Genes annotated directly (5):
- HAO2 (hydroxyacid oxidase 2): involved in, IEA
- ACOX1 (acyl-CoA oxidase 1): involved in, IEA
- A0A8V0X186: involved in, IBA
- ADIPOR1 (adiponectin receptor 1): involved in, IEA
- C1QTNF9B (C1q and TNF related 9B): involved in, IBA

Further genes annotated to more specific terms (30):
A0A8V0XAT8, A0A8V0Z9H7, ABCD2, ABCD4, ACAA1, ACAA2, ACAD11, ACADL, ACOX2, ACOX3, AUH, CPT2, CYP4V2, DECR1, ECHDC1, ECHDC2, ECHS1, ECI1, EHHADH, GCDH, HACL1, HADH, HADHA, HAO1, ILVBL,
LOC121108947, LOC420562, PHYH, SCP2, SLC25A17
